calcium-ion regulated exocytosis
Homo sapiens, Gene Ontology annotations

The release of intracellular molecules (e.g. hormones, matrix proteins) contained within a membrane-bounded vesicle by fusion of the vesicle with the plasma membrane of a cell, induced by a rise in cytosolic calcium-ion levels.

Identifier: GO:0017156
Synonyms: calcium ion-dependent exocytosis
Parent terms: is a regulated exocytosis
Child terms with annotated genes: calcium ion-regulated exocytosis of neurotransmitter (9); cortical granule exocytosis (2); acrosomal vesicle exocytosis (6); zymogen granule exocytosis (2); dense core granule exocytosis (9); calcium ion regulated lysosome exocytosis (3)
Aspect: biological process
Evidence codes: IBA biological aspect of ancestor; IDA direct assay; IEA electronic annotation; IMP mutant phenotype; ISS sequence or structural similarity; TAS traceable author statement

Genes annotated directly (14):
- CLTRN (collectrin, amino acid transport regulator): acts upstream of positive effect, IDA PMID:16330323
- ORAI1 (ORAI calcium release-activated calcium modulator 1): acts upstream of or within, IMP (occurs in endothelial cell; occurs in Weibel-Palade body; has input VWF) PMID:30573509
- PPP3CB (protein phosphatase 3 catalytic subunit beta): involved in, ISS; IEA
- RAB3A (RAB3A, member RAS oncogene family): involved in, IEA
- RIMS1 (regulating synaptic membrane exocytosis 1): involved in, TAS PMID:11438518
- RIMS2 (regulating synaptic membrane exocytosis 2): acts upstream of or within, ISS
- RIMS3 (regulating synaptic membrane exocytosis 3): involved in, ISS
- SCIN (scinderin): involved in, ISS
- SDF4 (stromal cell derived factor 4): involved in, IBA; ISS PMID:17442889
- SYN2 (synapsin II): involved in, IEA
- SYT7 (synaptotagmin 7): involved in, IEA
- TSPAN18 (tetraspanin 18): acts upstream of or within, IMP (occurs in endothelial cell; occurs in Weibel-Palade body; has input VWF) PMID:30573509 | involved in, IEA
- VAMP2 (vesicle associated membrane protein 2): involved in, ISS
- VAMP7 (vesicle associated membrane protein 7): involved in, ISS PMID:14993220

Further genes annotated to more specific terms (20):
SYT11 STXBP1 CADPS UNC13A UNC13B ARL8B SNAP25 MYH9 EQTN ZP4 STX1B SYT1 UNC13C RASEF SYT6 NLRP5 STXBP3 DOC2B CADPS2 STXBP2
